# decreased granulocyte number

Organism: Mus musculus
Source: Mouse Genome Informatics, Mammalian Phenotype annotations of single-gene genotypes

fewer than expected number of leukocytes that have abundant granules in the cytoplasm, including basophils, neutrophils, and eosinophils

Genes whose perturbation gives this phenotype (29):
- Cd101 (CD101 antigen): Cd101<tm1.1Dil>/Cd101<tm1.1Dil> PMID:21613616
- Cebpa (CCAAT/enhancer binding protein alpha): Cebpa<tm8.1Nerl>/Cebpa<tm8.1Nerl> PMID:18394553; Cebpa<tm2Nerl>/Cebpa<tm2Nerl> PMID:11672531; Cebpa<tm4Nerl>/Cebpa<tm4Nerl> PMID:11672531
- Cebpe (CCAAT/enhancer binding protein epsilon): Cebpe<tm1Kgx>/Cebpe<tm1Kgx> PMID:9371821
- Cerk (ceramide kinase): Cerk<tm1Fbor>/Cerk<tm1Fbor> PMID:18292572
- Clk1 (CDC-like kinase 1): Clk1<tm1a(EUCOMM)Wtsi>/Clk1<tm1a(EUCOMM)Wtsi>
- Cnn2 (calponin 2): Cnn2<tm1.2Jin>/Cnn2<tm1.2Jin> PMID:18617524
- Crbn (cereblon): Crbn<tm1.1Ble>/Crbn<tm1.1Ble> PMID:30064974
- Csf3r (colony stimulating factor 3 receptor): Csf3r<tm4(Epor)Link>/Csf3r<tm4(Epor)Link> PMID:10485650
- E2f4 (E2F transcription factor 4): E2f4<tm1Jrn>/E2f4<tm1Jrn> PMID:10983977
- Fasl (Fas ligand): Fasl<gld>/Fasl<gld> PMID:15980239
- Fhit (fragile histidine triad gene): Fhit<tm1Hbn>/Fhit<tm1Hbn> PMID:11517343; Fhit<tm1Hbn>/Fhit<+> PMID:11517343
- Gfi1 (growth factor independent 1 transcription repressor): Gfi1<tm1Tmo>/Gfi1<tm1Tmo> PMID:11810106; Gfi1<tm3(Gfib1)Tmo>/Gfi1<tm3(Gfib1)Tmo> PMID:16397623; Gfi1<tm1Tmo>/Gfi1<tm1Tmo> PMID:22932805
- Hells (helicase, lymphoid specific): Hells<tm1a(EUCOMM)Wtsi>/Hells<tm1a(EUCOMM)Wtsi>
- Hmgn5 (high-mobility group nucleosome binding domain 5): Hmgn5<tm1.2Mbus>/Hmgn5<tm1.2Mbus> PMID:23620591; Hmgn5<tm1.2Mbus>/Y PMID:23620591
- Ifitm1 (interferon induced transmembrane protein 1): Ifitm1<tm1.1Ieg>/Ifitm1<tm1.1Ieg> PMID:23115618
- Ikzf1 (IKAROS family zinc finger 1): Ikzf1<plstc>/Ikzf1<plstc> PMID:12871645; Ikzf1<tm2Kge>/Ikzf1<tm2Kge> PMID:8986714
- Il21r (interleukin 21 receptor): Il21r<tm1Kopf>/Il21r<tm1Kopf> PMID:17077330
- Lgals3 (lectin, galactose binding, soluble 3): Lgals3<tm1Poi>/Lgals3<tm1Poi> PMID:9767409
- Lmo2 (LIM domain only 2): Lmo2<tm2(cre)Thr>/Lmo2<+> PMID:19966810
- Lrfn2 (leucine rich repeat and fibronectin type III domain containing 2): Lrfn2<tm1.1Jaru>/Lrfn2<tm1.1Jaru> PMID:33481887
- Ly6a (lymphocyte antigen 6 family member A): Ly6a<tm1Pmf>/Ly6a<tm1Pmf> PMID:12393491
- Mdm2 (MDM2 proto-oncogene): Mdm2<tm1Bay>/Mdm2<tm1Mep> PMID:12509446
- Msi2 (musashi RNA-binding protein 2): Msi2<Gt(E035H03)Wrst>/Msi2<Gt(E035H03)Wrst> PMID:21613258
- Pik3r6 (phosphoinositide-3-kinase regulatory subunit 6): Pik3r6<tm1.1Lste>/Pik3r6<tm1.1Lste> PMID:25605974
- Plscr1 (phospholipid scramblase 1): Plscr1<tm1Lex>/Plscr1<tm1Lex> PMID:12010804
- Pml (promyelocytic leukemia): Pml<tm1Ppp>/Pml<tm1Ppp> PMID:9488655
- Prkdc (protein kinase, DNA activated, catalytic polypeptide): Prkdc<tm1.1Bpcc>/Prkdc<tm1.1Bpcc> PMID:21482716
- Sin3b (transcriptional regulator, SIN3B (yeast)): Sin3b<tm1.2Rdp>/Sin3b<tm1.2Rdp> PMID:18332431
- Spi1 (Spi-1 proto-oncogene): Spi1<tm1.3Dgt>/Spi1<tm1.3Dgt> PMID:16311598

Further genes annotated to more specific terms (212):
Cst7, Gnmt, Ccdc198, Rag1, Flnb, Cps1, Galnt1, Chrna7, Pycr2, Fstl1, Marchf8, Son, Tbk1, Dnal1, Usp45, Riox2, Mfng, Il13, Mtor, Ccr3, Serpinb2, Itgae, Clec4e, Tet1, Glra2,
Mfap2, Kera, Cd44, Zfp36l2, Gsx1, Clic5, Il25, Itgb2, Hnrnph1, Pcdhb13, Cxcl9, Wfdc2, Nfatc2ip, Il23a, Trib1, Ep300, Ifnb1, Aspscr1, Nampt, hlb156, Ptgs2os, Prdm11, Has1, Lbp, Slc37a4,
Lratd2, Spata24, Bmal1, Bdp1, Cib1, Selp, Il1rl1, Fcer1a, Zfp595, Cd300a, Gt(ROSA)26Sor, Nlrp12, Cxcl15, Cxcl5, Arhgap15, Mthfd1, Tnfrsf1a, Ampd1, Trem1, C5ar2, Atl2, Rab27a, Csf2rb, Map3k14, Gfi1b,
Trp53, Kit, Msn, Bhlhe41, G6pc3, Gata1, Ndst2, Macroh2a1, Ccr2, Ccl3, Wac, Mir142, Cpa3, Il17ra, Cd19, Lum, Usp32, Srgn, Ube2b, 1700016L21Rik, Fastk, Ecm1, Gab2, Rac2, Bag3,
Ltbr, Stat5a, Dicer1, Bcl6b, Tspan9, 4930444P10Rik, Cd177, Blnk, Avp, Mgat4b, Atp5mg, Prf1, Pfkfb2, Prkcd, Tifab, Mif, Itgal, Btk, Susd6, Socs1, Atp5if1, Cftr, Il22, Fech, Il4,
Pard3, Got1, Chmp4c, Nudt15, Ltb4r1, Cdc7, Serpinb1a, Acvr2a, cri, Cd34, Adss2, Samd9l, Ms4a4a, Cd47, Hax1, Itgb7, Hlb141, Hdc, Pik3cg, Tlr5, Kiss1r, Arhgef5, Fam3d, Itgam, Il17rb,
Gnai2, Adamts16, Rabggta, Myb, Il17a, Zfp574, Il5, Pkn1, Lgals2, Sgpl1, Myd88, Nbeal2, Tmem150b, Arid4a, Tmem127, Mfap5, Fbxo10, Nos2, Cyth2, Zeb1, Ccr4, Csf3, Synj1, Rexo2, Lrrk1,
Asxl1, Il1rl2, Col4a3, Pla2g10, Mcpt8, Gnao1, Jam3, Zftraf1, Acta2, Sele, Fas, Cd40, Plac9, Gadd45a, Sfrp1, C1ql3, C3ar1, Neurl4, Morrbid, Kcnj10, F3, Cr2, C3, Sdhb, Chst3,
Ablim3, Ccl11, Il1r1, Lrfn5, Mitf, Kitl, Abcc5, Il33, Gigyf2, Ccr1, Pebp1, Stx11

Identifier: MP:0000334
Synonyms: reduced granulocyte number
Parent terms: is a decreased leukocyte cell number; is a abnormal granulocyte number
Child terms with annotated genes: decreased neutrophil cell number (139); decreased mast cell number (17); decreased basophil cell number (21); decreased eosinophil cell number (70)
